GO term: 1-alpha,25-dihydroxyvitamin D3 24-hydroxylase activity
Species: Sus scrofa
Database: Gene Ontology annotations
Description: Catalysis of the hydroxylation of C-24 of 1-alpha,25-hydroxycholecalciferol (25-hydroxyvitamin D3; calcitriol).
Identifier: GO:0030342
Synonyms: 1,25-(OH)2D3 24-hydroxylase activity; calcitriol 24-hydroxylase activity
Parent terms: is a vitamin D 24-hydroxylase activity
Aspect: molecular function
Evidence codes: IBA biological aspect of ancestor; IEA electronic annotation

Genes annotated directly (1):
- CYP24A1 (cytochrome P450 family 24 subfamily A member 1): enables, IBA; IEA
